microRNA set: positive regulation of timing of catagen (GO:0051795)
Species: Mus musculus
Database: miEAA, GO Annotations indirect mature

microRNAs (22):
mmu-miR-1192 mmu-miR-141-3p mmu-miR-145a-5p mmu-miR-181a-5p mmu-miR-199a-5p mmu-miR-200a-3p mmu-miR-2136 mmu-miR-23a-3p mmu-miR-23b-3p mmu-miR-31-5p mmu-miR-329-3p mmu-miR-335-3p mmu-miR-362-3p mmu-miR-466d-5p mmu-miR-466i-3p mmu-miR-466i-5p mmu-miR-466k mmu-miR-466l-5p mmu-miR-495-3p mmu-miR-615-5p mmu-miR-684 mmu-miR-712-5p
